# SULFAMETHOXAZOLE

Organism: Homo sapiens
Source: Probes & Drugs

Targets (6):
- ERVW-4 (endogenous retrovirus group W member 4): biochemical pActivity 7.12
- EDNRA (endothelin receptor type A): biochemical pActivity 5.4; cellular pActivity 5.4
- ALDH1A1 (aldehyde dehydrogenase 1 family member A1): biochemical pActivity 4.95
- FOLP: inhibitor, antagonist; drug target
- ADRA1A (adrenoceptor alpha 1A): biochemical pActivity 4.87
- MAPT (microtubule associated protein tau): biochemical pActivity 5.05
